PMC6611775-41467 2019 10873 MOESM3 ESM.xlsx-Fig 2a-DDR Gene DDR1
Homo sapiens, Enrichr library Rummagene kinases

Study: PMC6611775
Set type: gene sets mined from supplementary tables of open-access papers
Resource: https://rummagene.com/

Genes (41):
- POLE (DNA polymerase epsilon, catalytic subunit)
- XRCC3 (X-ray repair cross complementing 3)
- RAD23B (RAD23 nucleotide excision repair protein B)
- POLI (DNA polymerase iota)
- RECQL5 (RecQ like helicase 5)
- FEN1 (flap structure-specific endonuclease 1)
- RAD51C (RAD51 paralog C)
- RAD52 (RAD52 DNA repair protein)
- MSH2 (mutS homolog 2)
- MUTYH (mutY DNA glycosylase)
- EXO1 (exonuclease 1)
- RPA1 (replication protein A1)
- XRCC4 (X-ray repair cross complementing 4)
- MSH6 (mutS homolog 6)
- RAD51 (RAD51 recombinase)
- XRCC6 (X-ray repair cross complementing 6)
- ERCC6 (ERCC excision repair 6, chromatin remodeling factor)
- MNAT1 (MNAT1 component of CDK activating kinase)
- CCNO (cyclin O)
- UNG (uracil DNA glycosylase)
- RAD23A (RAD23 nucleotide excision repair protein A)
- XPC (XPC complex subunit, DNA damage recognition and repair factor)
- PARP1 (poly(ADP-ribose) polymerase 1)
- BRCA1 (BRCA1 DNA repair associated)
- LIG4 (DNA ligase 4)
- NBN (nibrin)
- PNKP (polynucleotide kinase 3'-phosphatase)
- TDG (thymine DNA glycosylase)
- RAD9A (RAD9 checkpoint clamp component A)
- BRCA2 (BRCA2 DNA repair associated)
- RFC3 (replication factor C subunit 3)
- BLM (BLM RecQ like helicase)
- PARP3 (poly(ADP-ribose) polymerase family member 3)
- POLD1 (DNA polymerase delta 1, catalytic subunit)
- DDB2 (damage specific DNA binding protein 2)
- POLL (DNA polymerase lambda)
- DDB1 (damage specific DNA binding protein 1)
- RAD1 (RAD1 checkpoint DNA exonuclease)
- ATM (ATM serine/threonine kinase)
- MLH1 (mutL homolog 1)
- REV1 (REV1 DNA directed polymerase)
